PMC8830041-12985 2022 1753 MOESM2 ESM.docx-0-Top 50 Up-Regulated Genes
Homo sapiens, Enrichr library Rummagene signatures

Study: PMC8830041
Set type: gene sets mined from supplementary tables of open-access papers
Resource: https://rummagene.com/

Labelled up (27):
ASPM, PUS7, NRK, NCAPG, MCM10, H1-5, DNA2, H2BC13, CDC45, MT2A, DKK1, MCM4, NTS, MT1X, NME1, EXO1, BLM, CDC25A, RABL2A, CLSPN, CDC6, SLC6A14, AGMAT, H2AC4, H2AC8,
RABL2B, LGR5
